# mRNA 3'-end processing by stem-loop binding and cleavage

Organism: Macaca mulatta
Source: Gene Ontology annotations
Aspect: biological process
Evidence codes: IBA biological aspect of ancestor; IEA electronic annotation

Any mRNA 3'-end processing that involves the binding to and cleavage of a stem-loop structure. For example, histone mRNAs contain a highly conserved stem-loop sequence at the 3' end of the mRNA with a 6 base pairs (bp) stem and a 4-nt loop. The mRNA is cleaved between these two elements, after the fourth or fifth nucleotide, which is typically an adenosine.

Genes annotated directly (6):
- SLBP (stem-loop histone mRNA binding protein): involved in, IBA; IEA
- LSM10 (LSM10, U7 small nuclear RNA associated): involved in, IBA
- CPSF2 (cleavage and polyadenylation specific factor 2): involved in, IBA; IEA
- CPSF3 (cleavage and polyadenylation specific factor 3): involved in, IEA; IBA
- LSM11 (LSM11, U7 small nuclear RNA associated): involved in, IBA; IEA
- ZNF473 (zinc finger protein 473): involved in, IEA

Identifier: GO:0006398
Parent terms: is a histone mRNA metabolic process; is a mRNA 3'-end processing
